Structure: XXXR
Species: Caenorhabditis elegans
Database: Alliance of Genome Resources curated wild-type expression
Description: Embryonic head hypodermal cell
Identifier: WBbt:0004579
Parent terms: is a XXX cell; part of anterior ganglion (post)

Genes expressed here (20):
- asic-1 (Degenerin-like protein asic-1): (Nematoda Life Stage, in situ reporter) PMID:33037050
- asp-9 (Peptidase A1 domain-containing protein): (Nematoda Life Stage, in situ reporter) PMID:33037050
- B0034.5 (G-protein coupled receptors family 1 profile domain-containing protein): (Nematoda Life Stage, in situ reporter) PMID:33037050
- C06A1.3 (Putative serine/threonine-protein phosphatase C06A1.3): (Nematoda Life Stage, in situ reporter) PMID:33037050
- daf-2 (Insulin-like receptor subunit beta;Protein kinase domain-containing protein;receptor protein-tyrosine kinase): (Nematoda Life Stage, immunohistochemistry) PMID:22123849; (Nematoda Life Stage, expression assay) PMID:36284093; 1 more
- daf-5 (Ski protein homolog): (Nematoda Life Stage, in situ reporter) PMID:14681186
- daf-9 (3-ketosteroid oxygenase;Cytochrome P450): (Nematoda Life Stage, in situ reporter) PMID:15084462; (Nematoda Life Stage, in situ reporter) PMID:18854588
- dhs-17 (Retinol dehydrogenase 14): (Nematoda Life Stage, in situ reporter) PMID:33037050
- eak-3 (Enhancer of AKt-1 null): (Nematoda Life Stage, in situ reporter) PMID:18241854
- eak-4 (Protein eak-4): (Nematoda Life Stage, in situ reporter) PMID:16839187
- eak-6 (Tyrosine-protein phosphatase non-receptor type eak-6): (Nematoda Life Stage, in situ reporter) PMID:16839187
- eak-7 (MTOR-associated protein MEAK7): (Nematoda Life Stage, in situ reporter) PMID:20620993
- eakr-1 (SPX domain-containing protein): (Nematoda Life Stage, in situ reporter) PMID:33037050
- F52E1.5 (Chondroitin proteoglycan 3): (Nematoda Life Stage, in situ reporter) PMID:33037050
- hsd-1 (3beta-hydroxysteroid dehydrogenase/Delta(5)-Delta(4) isomerase 1): (Nematoda Life Stage, in situ reporter) PMID:18495818
- ncr-1 (NPC intracellular cholesterol transporter 1 homolog 1): (Nematoda Life Stage, in situ reporter) PMID:15509773
- ncr-2 (NPC intracellular cholesterol transporter 1 homolog 2): (Nematoda Life Stage, in situ reporter) PMID:15509773
- nlp-15 (Neuropeptide-Like Protein): (Nematoda Life Stage, in situ reporter) PMID:33037050
- sdf-9 (Protein sdf-9): (Nematoda Life Stage, in situ reporter) PMID:16839187
- tat-3 (Phospholipid-transporting ATPase): (adult Ce, in situ reporter) PMID:18831765
